Organism: Bos taurus
Source: Gene Ontology annotations
Aspect: biological process
Evidence codes: IBA biological aspect of ancestor; IEA electronic annotation; ISS sequence or structural similarity

Genes annotated directly (5):
- STX17 (syntaxin 17): involved in, IEA
- ATG14 (autophagy related 14): involved in, IBA; IEA
- SNAP29 (synaptosome associated protein 29): involved in, IEA
- VAMP8 (vesicle associated membrane protein 8): involved in, IEA
- VMP1 (vacuole membrane protein 1): involved in, ISS; IEA

GO term: autophagosome membrane docking
The initial attachment of an autophagosome membrane to a target membrane, mediated by proteins protruding from the membrane of the vesicle and the target membrane. Docking requires only that the two membranes come close enough for these proteins to interact and adhere.
Identifier: GO:0016240
Synonyms: autophagic vacuole docking
Parent terms: is a organelle localization by membrane tethering; part of autophagosome maturation
